mir-290
Mus musculus, miEAA, miRBase Family precursor

microRNAs (7):
- mmu-mir-290a
- mmu-mir-291a
- mmu-mir-291b
- mmu-mir-292a
- mmu-mir-293
- mmu-mir-294
- mmu-mir-295
